Organism: Homo sapiens
Source: miEAA, miRWalk GO mature

microRNAs (66):
- hsa-let-7a-5p
- hsa-let-7b-5p
- hsa-let-7c-5p
- hsa-let-7e-5p
- hsa-miR-1-3p
- hsa-miR-10a-5p
- hsa-miR-10b-5p
- hsa-miR-122-5p
- hsa-miR-1228-3p
- hsa-miR-1229-3p
- hsa-miR-124-3p
- hsa-miR-125a-3p
- hsa-miR-125b-5p
- hsa-miR-1307-3p
- hsa-miR-132-3p
- hsa-miR-142-3p
- hsa-miR-155-5p
- hsa-miR-16-5p
- hsa-miR-17-5p
- hsa-miR-182-5p
- hsa-miR-183-5p
- hsa-miR-186-5p
- hsa-miR-18a-3p
- hsa-miR-192-5p
- hsa-miR-193b-3p
- hsa-miR-196a-5p
- hsa-miR-196b-5p
- hsa-miR-20a-5p
- hsa-miR-21-5p
- hsa-miR-215-5p
- hsa-miR-221-3p
- hsa-miR-222-3p
- hsa-miR-24-3p
- hsa-miR-25-3p
- hsa-miR-26b-5p
- hsa-miR-27a-3p
- hsa-miR-27b-3p
- hsa-miR-296-3p
- hsa-miR-30a-5p
- hsa-miR-30b-5p
- hsa-miR-30c-5p
- hsa-miR-32-5p
- hsa-miR-320a-3p
- hsa-miR-324-3p
- hsa-miR-331-3p
- hsa-miR-335-5p
- hsa-miR-339-5p
- hsa-miR-340-5p
- hsa-miR-34a-5p
- hsa-miR-361-5p
- hsa-miR-375-3p
- hsa-miR-424-5p
- hsa-miR-455-3p
- hsa-miR-484
- hsa-miR-500a-3p
- hsa-miR-501-5p
- hsa-miR-615-3p
- hsa-miR-7-5p
- hsa-miR-760
- hsa-miR-766-3p
- hsa-miR-877-3p
- hsa-miR-92a-3p
- hsa-miR-92b-3p
- hsa-miR-93-3p
- hsa-miR-940
- hsa-miR-98-5p

microRNA set: GO0005085 guanyl nucleotide exchange factor activity
